Organism: Homo sapiens
Source: Human Phenotype Ontology gene annotations

Genes with this phenotype in their diseases (2):
- KCNJ11 (potassium inwardly rectifying channel subfamily J member 11): Autosomal recessive hyperinsulinism due to Kir6.2 deficiency (ORPHA:79644, frequent)
- ABCC8 (ATP binding cassette subfamily C member 8): Autosomal dominant hyperinsulinism due to SUR1 deficiency (ORPHA:276575, frequent)

Phenotype: Focal pancreatic islet hyperplasia
Hyperplasia of the islets of Langerhans that affects only certain regions of the pancreas and not others.
Identifier: HP:0031223
Parent terms: is a Pancreatic islet-cell hyperplasia
